# S-adenosyl-L-methionine cycle II

Organism: Saccharomyces cerevisiae
Source: YeastCyc, ConsensusPathDB

Genes (4):
- SAM1 (methionine adenosyltransferase SAM1)
- SAH1 (adenosylhomocysteinase)
- MET6 (5-methyltetrahydropteroyltriglutamate-homocysteine S-methyltransferase)
- SAM2 (methionine adenosyltransferase SAM2)
